Transcription factor: BARX2 (BARX homeobox 2)
Species: Homo sapiens
Database: ChEA3 tissue library, other lower GI
Content: genes co-expressed with the factor in samples of this tissue

Co-expressed genes (300):
AKR1C3 TRIM36 CMBL EPB41L4B CAPN13 SLC51B CHN2 FAM3B KRT20 ELL3 ADH6 AGR3 KRT2 AKR7L AKR1B10 NAT2 VSIG10 APOBEC1 TGFA HACL1 CDKN2B FMO5 GBA3 SIGLEC12 PTGR1
DQX1 PDK4 CYP2J2 TPMT ZNF488 CDC50B CKMT1B IGSF23 GSDMB FABP1 CKMT1A TMEM253 GCLM ADI1 CPNE6 HEBP1 SOWAHB CDC42BPG CIMAP2 CMAS PTK6 TM4SF4 PDX1 HTATIP2 CHMP4C
IDH3A ADTRP RBP3 SLC25A20 CEACAM18 P2RY2 TKFC SMPD3 AQP7 SHMT1 CCL15 TRIM10 NGEF PI4K2B TPD52 SPACA4 ACTG1P22 CLDN23 SGK2 CYP4F12 PRR15L MEP1B CREB3L3 NHERF4 ABCG5
ACSS2 MTARC2 SLC5A1 FBP1 SCP2 NAT8B MS4A10 RAPGEFL1 PCK1 SLC5A9 CCT8P1 CLDN15 TMEM171 SLC5A11 CASP7 GMDS BCL2L15 KLKB1 CYP2C18 SLC2A5 KRT222 PLEKHS1 TM4SF5 AKR7A3 ERICH4
SLC29A2 EPS8L3 GSKIP ZFYVE28 PNLIPRP2 PTPRH CHST5 CES3 CYP2C9 PDSS1 SLAMF6P1 RBM47 GNAT3 SFRP5 NR1I2 RP4-798A17.5 SLC13A2 ACADM TMEM82 ETFDH ZBTB7B SLC28A1 GPAT3 MYO5B PPP1R14D
SDHD SMIM24 SCIN PEPD EPB41L3 CES2 TIGD3 CHP2 CTSE SLC35D2 STRADB VDR ABCG2 SLC35G1 CBR1 CASP16P ARHGEF16 RPL7P16 SULT4A1 TLDC2 REG1CP ME2 GPRIN2 GGT6 KCNK10
CIDEB CARD10 MICAL2 ENTPD8 CYBRD1 MSMB MYRFL AC098614.1 ABCG8 ADAP1 PLS1 VNN1 MYO1A B3GALT5 ATP1B1 ASPDH IQGAP2 OIT3 BCO1 TOM1L1 RAB17 NR6A1 RP11-1149M3.2 ACKR4 C1orf115
BAIAP2L2 TMEM150B PARP12 OSGIN1 SLC46A1 DHRS11 PPP1CC MIR1199 TRIM15 DEPDC7 SERPINB1 SLC31A2 SERPINA12 RTCA SLC41A2 GATA4 SLC26A3 YBX2 RETSAT HPGD OTC IL17RE CYP2D6 MYZAP MOGAT2
CA13 AC004754.3 CDS1 GALNT6 MLXIPL HSD17B11 RP1-13D10.3 KHK TM6SF2 SLC23A3 TSPAN8 CDHR2 SLC39A4 FUT6 SLC6A20 MIGA2 FAM177B KCNK5 FBXL6 GDPD2 PFKFB4 ZG16 RP11-644F5.15 GPT TJP3
PRAP1 KRT72 IYD SOWAHA CTD-2085J24.5 LRRC66 TMPRSS15 AHCYL1 C11orf86 FUT3 WSCD1 CHAD HADHB SSUH2 GFI1 RDH5 AL135787.1 C17orf78 RP11-77K12.7 PHGR1 HAPLN4 LTK ARL14 TAAR3P AGPAT2
DGAT2L7P NPC1L1 C2CD2L TMEM54 ALDH3A2 SEC14L2 HIP1R SEPHS2 UBTFL9 TMCC3 C1QTNF12 PRKCD PRKAB2 DHDH MAB21L4 PCYT2 TTC22 CRYBG2 NEURL3 FDX1 KLF5 GPRIN1 SLC52A1 Z69890.1 SLC17A8
HTR4 GHITM DGAT1 HHLA2 SLC1A7 PBLD SLC25A5 PLEK2 GLRA4 RIOK3 CYP3A5 PFKFB2 EVPLL PCK2 GPR35 NUDT9 UBE2FP1 DGKA ATOH7 RPL15P21 ESRRA SLC6A10P KRT223P SLC16A5 PLAAT2
